# T59-Kidney Male 8W

Organism: Rattus norvegicus
Source: Enrichr library MoTrPAC 2023
Set type: genes responding to endurance training in rat tissues
Resource: https://motrpac-data.org/

Up-regulated or higher (9):
- AABR07027137.1
- AABR07027925.2
- AABR07046657.1
- Fads1 (fatty acid desaturase 1)
- Hsd17b1 (hydroxysteroid (17-beta) dehydrogenase 1)
- Lig1 (DNA ligase 1)
- Otop1 (otopetrin 1)
- Vim (vimentin)
- Zbtb33 (zinc finger and BTB domain containing 33)

Down-regulated or lower (19):
AABR07006049.2, AABR07066188.1, Abcb4, Apob, Cyp2c24, Dio1, Elovl2, Ghitm, Hsd11b1, Inmt, LOC100911224, LOC103690173, Mmp9, Npy, Oacyl, Robo4, Serpinf1, Sult1c2, Zfp84
